Organism: Xenopus tropicalis
Source: Gene Ontology annotations
Aspect: cellular component
Evidence codes: IEA electronic annotation

Genes annotated directly (1):
- pdss1: part of, IEA

GO term: heterotetrameric polyprenyl diphosphate synthase complex
A heterotetrameric complex located in the mitochondrial inner membrane that possesses polyprenyl diphosphate synthase activity involved in the synthesis of the isoprenoid chain of ubiquinone whose length varies between organisms. In S. pombe it is a heterotetramer of Dlp1 and Dps1.
Identifier: GO:0032478
Parent terms: is a polyprenyl diphosphate synthase complex; is a inner mitochondrial membrane protein complex
